Organism: Macaca mulatta
Source: Gene Ontology annotations
Aspect: biological process
Evidence codes: IEA electronic annotation

Genes annotated directly (2):
- SOX11 (SRY-box transcription factor 11): involved in, IEA
- PHACTR4 (phosphatase and actin regulator 4): involved in, IEA

GO term: closure of optic fissure
The closure of the temporary ventral gap in the optic cup that contributes to its shaping.
Identifier: GO:0061386
Parent terms: is a morphogenesis of an epithelial sheet; part of optic cup morphogenesis involved in camera-type eye development
